# 254 min post first-cleavage Ce

Organism: Caenorhabditis elegans
Source: WormBase development annotations

The time period encompassing the 254th minute post first cleavage at 20 Centigrade with respect to Sulston's lineage tree.

Genes expressed at this stage: WBPaper00040986 (85):
dpl-1, attf-4, zip-8, elt-6, ama-1, lsy-27, ceh-32, nhr-49, F21D5.9, mnm-2, tps-2, ceh-41, rbm-26, eor-1, elt-1, egl-5, myrf-2, dpy-31, nhr-68, nhr-25, gadr-1, cnd-1, lin-39, hlh-16, alr-1,
tbx-8, nhr-69, tbx-35, ges-1, ceh-43, sdz-28, cdc-5L, mir-57, hlh-26, sup-37, tbx-9, fkh-4, ceh-36, mep-1, tbx-11, egl-27, nhr-23, dhhc-10, pgp-3, T22C8.3, hlh-1, vab-7, hnd-1, nhr-67, pha-4,
nfyb-1, sdz-38, moe-3, nhr-2, pax-3, pbrm-1, pros-1, pal-1, C50F7.5, ceh-21, F16B12.6, nhr-171, die-1, hlh-3, cep-1, madf-10, sma-9, saeg-2, nhr-79, rad-54.L2, eef-1A.1, R144.3, lin-32, swsn-7, glp-1,
lin-11, B0310.2, ceh-16, C25D7.10, dsl-1, lin-26, tlp-1, unc-130, mab-5, ceh-6

Identifier: WBls:0000365
Parent terms: is a occurrent; is a C. elegans life stage occurring during gastrulation; part of gastrulating embryo Ce
